PMC7826839 F1
Homo sapiens, Enrichr library PFOCR Pathways 2023

Study: PMC7826839
Set type: genes read from a pathway figure of a published paper
Resource: https://pfocr.wikipathways.org/

Genes (15):
CTLA4, CCL17, IL2, ADA, ADO, TNF, VIM, AHR, LAG3, SIRPA, GSC, MAK, FOXP3, IL6, EGFR
